Set: SIN3A_Panc1_hg19_1 (part 3 of 4)
Species: Homo sapiens
Database: Harmonizome dataset ENCODE Transcription Factor Binding Site Profiles
Set type: transcription factor binding site profile
Association: gene-transcription factor binding site profile associations by binding of transcription factor near transcription start site of gene in cell line
Measurement: transcription factor DNA-binding by ChIP-seq

Genes, continued:
MPV17L2, MPZL1, MRAS, MRC2, MRE11, MREG, MRFAP1, MRFAP1L1, MRGBP, MRI1, MRM1, MRM2, MRM3, MRNIP, MROH8, MRPL1, MRPL10, MRPL12, MRPL14, MRPL15, MRPL16, MRPL17, MRPL18, MRPL19, MRPL2,
MRPL20, MRPL21, MRPL22, MRPL23, MRPL24, MRPL27, MRPL28, MRPL3, MRPL30, MRPL32, MRPL33, MRPL34, MRPL35, MRPL36, MRPL37, MRPL38, MRPL39, MRPL4, MRPL40, MRPL41, MRPL42, MRPL43, MRPL44, MRPL45, MRPL46,
MRPL47, MRPL48, MRPL49, MRPL51, MRPL53, MRPL54, MRPL55, MRPL57, MRPL58, MRPL9, MRPS10, MRPS11, MRPS12, MRPS14, MRPS15, MRPS16, MRPS17, MRPS18C, MRPS2, MRPS21, MRPS22, MRPS23, MRPS24, MRPS25, MRPS26,
MRPS27, MRPS28, MRPS30, MRPS31, MRPS33, MRPS34, MRPS35, MRPS5, MRPS6, MRPS7, MRPS9, MRRF, MRTFA, MRTFB, MRTO4, MSANTD2, MSANTD3, MSANTD4, MSH2, MSH3, MSH4, MSH6, MSI2, MSL1, MSL2,
MSL3, MSMO1, MSN, MSRB1, MSRB3, MST1, MST1P2, MST1R, MSTO1, MSTO2P, MSX1, MSX2, MT1E, MT1L, MT2A, MTA2, MTAP, MTCH1, MTCH2, MTCP1, MTDH, MTERF1, MTERF2, MTERF3, MTERF4,
MTF1, MTF2, MTFMT, MTFP1, MTFR1, MTFR1L, MTFR2, MTG1, MTG2, MTHFD1, MTHFD1L, MTHFD2, MTHFD2L, MTHFR, MTHFS, MTHFSD, MTIF2, MTIF3, MTM1, MTMR1, MTMR10, MTMR11, MTMR12, MTMR14, MTMR2,
MTMR3, MTMR4, MTMR6, MTMR9, MTMR9LP, MTNAP1, MTO1, MTOR, MTPN, MTR, MTRES1, MTREX, MTRF1L, MTRFR, MTRNR2L1, MTRR, MTSS1, MTSS2, MTTP, MTURN, MTX1, MTX2, MUC1, MUL1, MUM1,
MUS81, MUTYH, MVD, MVK, MVP, MXD1, MXD3, MXD4, MXI1, MXRA7, MYADM, MYB, MYBBP1A, MYBL1, MYBL2, MYC, MYCBP, MYCBP2, MYCBPAP, MYCL, MYD88, MYDGF, MYEF2, MYEOV, MYG1,
MYH10, MYH7B, MYH9, MYL12A, MYL12B, MYL6, MYL6B, MYLIP, MYLK-AS1, MYNN, MYO10, MYO15B, MYO18A, MYO19, MYO1B, MYO1C, MYO1E, MYO5A, MYO5C, MYO6, MYO9A, MYO9B, MYOF, MYORG, MYSM1,
MZF1, MZT1, MZT2A, MZT2B, N4BP1, N4BP2, N4BP2L2, N4BP3, NAA10, NAA15, NAA16, NAA20, NAA25, NAA30, NAA35, NAA38, NAA40, NAA50, NAA60, NAA80, NAAA, NAB1, NAB2, NABP1, NABP2,
NACA, NACC1, NACC2, NADK, NADK2, NADSYN1, NAE1, NAF1, NAGA, NAGK, NAGLU, NAGPA, NAIF1, NALF2, NAMPT, NANOS1, NANP, NANS, NAP1L1, NAP1L4, NAP1L5, NAPA, NAPB, NAPEPLD, NAPG,
NAPRT, NARF, NARS1, NARS2, NASP, NAT10, NAT14, NAT9, NATD1, NAXD, NAXE, NBAS, NBEA, NBEAL1, NBEAL2, NBL1, NBN, NBPF1, NBPF15, NBPF3, NBR1, NBR2, NCAPD2, NCAPD3, NCAPG,
NCAPG2, NCAPH, NCAPH2, NCBP1, NCBP2, NCBP3, NCDN, NCEH1, NCK1, NCK2, NCKAP1, NCKAP5L, NCKIPSD, NCLN, NCOA2, NCOA3, NCOA4, NCOA5, NCOA6, NCOR1, NCOR2, NCR3LG1, NCS1, NCSTN, NDC1,
NDC80, NDE1, NDEL1, NDFIP1, NDFIP2, NDOR1, NDRG1, NDRG3, NDST2, NDUFA1, NDUFA10, NDUFA11, NDUFA12, NDUFA13, NDUFA2, NDUFA3, NDUFA5, NDUFA6, NDUFA7, NDUFA8, NDUFA9, NDUFAB1, NDUFAF1, NDUFAF2, NDUFAF3,
NDUFAF4, NDUFAF5, NDUFAF6, NDUFAF7, NDUFAF8, NDUFB1, NDUFB10, NDUFB11, NDUFB2, NDUFB3, NDUFB4, NDUFB5, NDUFB6, NDUFB7, NDUFB8, NDUFB9, NDUFC1, NDUFC2, NDUFC2-KCTD14, NDUFS1, NDUFS3, NDUFS4, NDUFS5, NDUFS6, NDUFS7,
NDUFS8, NDUFV1, NDUFV2, NDUFV3, NEAT1, NEBL, NECAB3, NECAP1, NECAP2, NECTIN1, NECTIN2, NEDD1, NEDD4, NEDD4L, NEDD8, NEDD8-MDP1, NEGR1, NEIL1, NEIL2, NEIL3, NEK1, NEK10, NEK11, NEK2, NEK3,
NEK4, NEK5, NEK7, NEK8, NEK9, NELFA, NELFB, NELFCD, NEMF, NEMP1, NEMP2, NENF, NEO1, NET1, NEU1, NEU3, NEURL2, NEURL4, NEXN, NF1, NF2, NFAT5, NFATC1, NFATC2, NFATC2IP,
NFATC3, NFE2L1, NFE2L2, NFE2L3, NFIA, NFIC, NFIL3, NFIX, NFKB1, NFKB2, NFKBIA, NFKBIB, NFKBID, NFKBIE, NFKBIL1, NFRKB, NFS1, NFU1, NFX1, NFYA, NFYB, NFYC, NGDN, NGRN, NHEJ1,
NHERF1, NHERF2, NHLRC2, NHLRC3, NHP2, NHSL1-AS1, NHSL3, NICN1, NICOL1, NID1, NIF3L1, NIFK, NIM1K, NIN, NINJ1, NINL, NIP7, NIPA1, NIPA2, NIPAL2, NIPAL3, NIPBL, NIPSNAP2, NIPSNAP3A, NISCH,
NIT1, NIT2, NKAIN2, NKAIN3, NKAP, NKAPD1, NKAPP1, NKD2, NKIRAS1, NKIRAS2, NKRF, NKTR, NKX3-2, NLE1, NLK, NLN, NLRP14, NLRP6, NLRX1, NMB, NMD3, NME1, NME1-NME2, NME2, NME3,
NME4, NME5, NME6, NME7, NMI, NMNAT1, NMRAL1, NMRK1, NMT1, NMT2, NNT, NOA1, NOAZFP, NOB1, NOC2L, NOC3L, NOC4L, NOCT, NOD1, NOG, NOL10, NOL11, NOL12, NOL3, NOL4L,
NOL6, NOL7, NOL8, NOL9, NOLC1, NOM1, NOMO2, NONO, NOP10, NOP14, NOP14-AS1, NOP16, NOP2, NOP53, NOP56, NOP58, NOP9, NOPCHAP1, NOS1AP, NOSIP, NOTCH1, NOTCH2, NOTCH2NLA, NOTUM, NOXA1,
NOXO1, NPAS2, NPAS4, NPAT, NPB, NPC1, NPC2, NPDC1, NPEPPS, NPHP1, NPHP3, NPHP3-ACAD11, NPHP3-AS1, NPHP4, NPLOC4, NPM1, NPM3, NPPC, NPRL2, NPTN, NQO1, NQO2, NR1D1, NR1D2, NR1H2,
NR1H3, NR2C1, NR2C2, NR2C2AP, NR2F1, NR2F2, NR2F6, NR4A1, NR4A2, NR4A3, NR6A1, NRARP, NRAS, NRBF2, NRBP1, NRBP2, NRDC, NRF1, NRG2, NRIP1, NRIP3, NRM, NRP1, NRSN2, NSA2,
NSD1, NSD2, NSD3, NSDHL, NSFL1C, NSL1, NSMAF, NSMCE2, NSMCE3, NSMCE4A, NSMF, NSRP1, NSUN2, NSUN3, NSUN4, NSUN5, NSUN6, NT5C, NT5C2, NT5C3A, NT5C3B, NT5DC1, NT5DC2, NT5DC3, NT5E,
NT5M, NTAN1, NTAQ1, NTHL1, NTMT1, NTN1, NTN3, NTPCR, NTSR1, NTSR2, NUAK1, NUAK2, NUB1, NUBP1, NUBP2, NUBPL, NUCB2, NUCKS1, NUCLEOLIN, NUDC, NUDCD1, NUDCD2, NUDCD3, NUDT1, NUDT12,
NUDT13, NUDT15, NUDT16, NUDT16L1, NUDT16L2P, NUDT17, NUDT18, NUDT19, NUDT2, NUDT21, NUDT22, NUDT3, NUDT4, NUDT4B, NUDT5, NUDT6, NUDT8, NUDT9, NUF2, NUFIP1, NUFIP2, NUMA1, NUMB, NUMBL, NUP107,
NUP133, NUP153, NUP155, NUP160, NUP188, NUP205, NUP210, NUP214, NUP35, NUP37, NUP42, NUP43, NUP50, NUP54, NUP58, NUP62, NUP85, NUP88, NUP93, NUP98, NUS1, NUSAP1, NUTF2, NVL, NXF1,
NXN, NXNL2, NXPE3, NXPH3, NXT1, NXT2, NYAP1, OAF, OARD1, OAS3, OAT, OAZ1, OAZ2, OAZ3, OBI1, OBSL1, OCEL1, OCIAD2, OCLN, OCRL, ODAD1, ODAD3, ODAD4, ODC1, ODF2,
ODF2L, ODR4, OFD1, OGA, OGDH, OGDHL, OGFOD1, OGFOD2, OGFOD3, OGFR, OGFRL1, OGG1, OGT, OIP5, OIP5-AS1, OLA1, OLFML2A, OLMALINC, OMA1, ONECUT2, ONECUT3, OPA1, OPA3, OPHN1, OPLAH,
OPN3, OPRL1, OPTN, ORAI1, ORAI2, ORAI3, ORC1, ORC2, ORC3, ORC4, ORC5, ORC6, ORMDL1, ORMDL2, ORMDL3, OS9, OSBP, OSBP2, OSBPL10, OSBPL11, OSBPL1A, OSBPL2, OSBPL3, OSBPL5, OSBPL8,
OSBPL9, OSCAR, OSCP1, OSER1, OSGEP, OSGEPL1, OSGIN1, OSGIN2, OSMR, OSR2, OST4, OSTC, OSTF1, OSTM1, OTUB1, OTUD1, OTUD3, OTUD4, OTUD5, OTUD6B, OTUD7B, OTULIN, OTX1, OVCA2, OVOL2,
OXA1L, OXCT1, OXLD1, OXNAD1, OXSR1, P2RX4, P2RX5, P2RX5-TAX1BP3, P2RX6P, P2RY11, P2RY2, P3H1, P3H2, P3H4, P4HA1, P4HA3, P4HB, P4HTM, PA2G4, PAAF1, PABIR1, PABIR2, PABIR3, PABPC1, PABPC1L,
PABPC4, PABPN1, PACC1, PACRG, PACRGL, PACS1, PACS2, PACSIN2, PACSIN3, PADI2, PAFAH1B1, PAFAH1B2, PAFAH1B3, PAFAH2, PAG1, PAGR1, PAICS, PAIP1, PAIP2, PAIP2B, PAK1IP1, PAK2, PAK4, PALB2, PALD1,
PALS1, PALS2, PAM, PAM16, PAN3, PAN3-AS1, PANK1, PANK2, PANK3, PANK4, PANX1, PAOX, PAPOLA, PAPOLG, PAQR3, PAQR4, PAQR8, PARD6A, PARD6B, PARK7, PARL, PARN, PARP1, PARP12, PARP14,
PARP16, PARP2, PARP3, PARP4, PARP6, PARP8, PARP9, PARPBP, PARS2, PARVA, PASK, PATJ, PATL1, PATZ1, PAWR, PAX2, PAXBP1, PAXBP1-AS1, PAXIP1, PAXX, PBK, PBLD, PBRM1, PBX3, PBX4,
PC, PCBD1, PCBD2, PCBP1, PCBP1-AS1, PCBP2, PCBP4, PCCA, PCCB, PCDH1, PCDH7, PCDH9, PCDHGC3, PCED1A, PCF11, PCGF1, PCGF2, PCGF3, PCGF5, PCGF6, PCID2, PCIF1, PCK2, PCLAF, PCLO,
PCMT1, PCMTD1, PCMTD2, PCNA, PCNA-AS1, PCNP, PCNT, PCNX1, PCNX3, PCNX4, PCOLCE2, PCOTH, PCSK4, PCSK7, PCTP, PCYOX1, PCYOX1L, PCYT1A, PCYT2, PDAP1, PDCD10, PDCD11, PDCD2, PDCD2L, PDCD4,
PDCD5, PDCD6, PDCD6IP, PDCD7, PDCL3, PDE10A, PDE12, PDE3B, PDE4A, PDE4DIP, PDE5A, PDE6D, PDE7A, PDE8A, PDF, PDGFA, PDGFB, PDGFC, PDHA1, PDHB, PDHX, PDIA3, PDIA4, PDIA5, PDIA6,
PDIK1L, PDK1, PDK2, PDLIM1, PDLIM5, PDLIM7, PDP1, PDP2, PDPK1, PDRG1, PDS5A, PDS5B, PDSS1, PDSS2, PDX1, PDXDC1, PDXDC2P-NPIPB14P, PDXK, PDXP, PDZD11, PDZD4, PDZD7, PDZD8, PEA15, PEAK1,
PEBP1, PECR, PEDS1, PEDS1-UBE2V1, PEF1, PELI1, PELI3, PELP1, PEMT, PEPD, PER1, PER2, PER3, PERP, PET100, PET117, PEX1, PEX10, PEX11A, PEX11B, PEX11G, PEX12, PEX13, PEX14, PEX16,
PEX19, PEX2, PEX26, PEX3, PEX39, PEX5, PEX6, PEX7, PFAS, PFDN2, PFDN4, PFDN5, PFKFB2, PFKFB3, PFKL, PFKM, PFKP, PFN1, PFN2, PFN4, PGAM1, PGAM2, PGAM5, PGAP1, PGAP2,
PGAP3, PGAP6, PGBD1, PGBD2, PGBD4, PGD, PGGHG, PGGT1B, PGK1, PGLS, PGM1, PGM2, PGM2L1, PGM3, PGP, PGPEP1, PGRMC1, PGRMC2, PGS1, PHACTR4, PHAF1, PHAX, PHB1, PHB2, PHC3,
PHETA1, PHF1, PHF10, PHF12, PHF13, PHF14, PHF19, PHF20, PHF20L1, PHF21A, PHF23, PHF5A, PHF6, PHF7, PHF8, PHIP, PHKA1, PHKB, PHKG2, PHLDA1, PHLDA2, PHLDB1, PHLDB3, PHLPP1, PHOSPHO2,
PHOSPHO2-KLHL23, PHPT1, PHRF1, PHTF1, PHTF2, PHYH, PHYKPL, PI4K2A, PI4K2B, PI4KA, PI4KB, PIAS1, PIAS2, PIAS3, PIAS4, PIBF1, PICALM, PIDD1, PIERCE1, PIEZO1, PIF1, PIGA, PIGB, PIGC, PIGF,
PIGG, PIGH, PIGK, PIGL, PIGM, PIGN, PIGO, PIGP, PIGQ, PIGS, PIGT, PIGU, PIGV, PIGW, PIGX, PIGY, PIGZ, PIH1D2, PIK3AP1, PIK3C3, PIK3CA, PIK3IP1, PIK3R1, PIK3R2, PIK3R3,
PIK3R4, PIKFYVE, PILRB, PIM1, PIM2, PIM3, PIMREG, PIN1, PINK1, PINX1, PIP4K2A, PIP4K2B, PIP4K2C, PIP4P1, PIP4P2, PIP5K1A, PIP5K1C, PIP5KL1, PITHD1, PITPNA, PITPNB, PITPNC1, PITPNM1, PITRM1, PITX1,
PITX3, PJA2, PJVK, PKD2, PKDCC, PKIB, PKIG, PKM, PKMYT1, PKN1, PKN2, PKN3, PKNOX1, PKP3, PKP4, PLA2G12A, PLA2G15, PLA2R1, PLAA, PLAAT3, PLAG1, PLAGL1, PLAGL2, PLAU, PLBD1,
PLBD2, PLCB3, PLCD3, PLCE1, PLCG1, PLCL1, PLCXD1, PLD1, PLD2, PLD3, PLD6, PLEC, PLEKHA1, PLEKHA3, PLEKHA8, PLEKHA8P1, PLEKHB2, PLEKHF1, PLEKHF2, PLEKHG2, PLEKHG3, PLEKHH2, PLEKHH3, PLEKHJ1, PLEKHM1P1,
PLEKHM3, PLEKHN1, PLEKHO2, PLIN3, PLK1, PLK2, PLK3, PLK4, PLOD1, PLOD2, PLOD3, PLP2, PLPP1, PLPP2, PLPP3, PLPP5, PLPPR2, PLPPR3, PLS1, PLS3, PLSCR1, PLSCR3, PLSCR4, PLXNA3, PLXNB1,
PLXNB2, PLXND1, PM20D2, PMAIP1, PMEL, PMEPA1, PMF1, PMF1-BGLAP, PML, PMM1, PMM2, PMPCA, PMPCB, PMS1, PMS2, PMS2P1, PMS2P3, PMS2P4, PMVK, PNKD, PNKP, PNMA1, PNMA2, PNMT, PNN,
PNO1, PNPLA2, PNPLA3, PNPLA6, PNPLA7, PNPO, PNPT1, PNRC1, PNRC2, POC1A, POC1B, POC1B-GALNT4, POC5, PODNL1, PODXL2, POFUT1, POFUT2, POFUT3, POFUT4, POGK, POGLUT1, POGLUT2, POGLUT3, POGZ, POLA1,
POLA2, POLD1, POLD2, POLD3, POLD4, POLDIP2, POLDIP3, POLE, POLE2, POLE3, POLE4, POLG, POLG2, POLH, POLI, POLK, POLL, POLM, POLQ, POLR1A, POLR1B, POLR1C, POLR1D, POLR1E, POLR1F,
POLR1G, POLR1H, POLR2A, POLR2B, POLR2C, POLR2D, POLR2E, POLR2F, POLR2G, POLR2H, POLR2I, POLR2J, POLR2J3, POLR2J4, POLR2K, POLR2L, POLR2M, POLR3A, POLR3B, POLR3C, POLR3D, POLR3E, POLR3F, POLR3G, POLR3GL,
POLR3H, POLR3K, POM121, POM121C, POM121L2, POMP, POMT1, POMT2, PON2, POP1, POP4, POP5, POP7, POPDC1, POPDC1-AS1, POPDC3, POR, PORCN, POU2F1, POU2F3, POU3F1, PPA1, PPAN, PPAN-P2RY11, PPARA,
PPARD, PPARG, PPARGC1B, PPAT, PPCDC, PPCS, PPDPF, PPFIA1, PPFIA3, PPFIBP1, PPFIBP2, PPHLN1, PPIA, PPIB, PPIC, PPID, PPIF, PPIG, PPIH, PPIL1, PPIL2, PPIL3, PPIL4, PPIL6, PPL,
PPM1B, PPM1D, PPM1E, PPM1F, PPM1G, PPM1H, PPM1K, PPM1L, PPM1M, PPM1N, PPME1, PPOX, PPP1CA, PPP1CB, PPP1CC, PPP1R12A, PPP1R12B, PPP1R12C, PPP1R13B, PPP1R13L, PPP1R14A, PPP1R14B, PPP1R15A, PPP1R15B, PPP1R2,
PPP1R21, PPP1R26, PPP1R27, PPP1R35, PPP1R37, PPP1R3B, PPP1R3D, PPP1R3E, PPP1R42, PPP1R7, PPP1R8, PPP1R9B, PPP2CA, PPP2R1A, PPP2R1B, PPP2R3A, PPP2R3B, PPP2R3C, PPP2R5A, PPP2R5B, PPP2R5C, PPP2R5D, PPP2R5E, PPP3CA, PPP3CA-DT,
PPP3CB, PPP3CC, PPP3R1, PPP4C, PPP4R1, PPP4R1L, PPP4R2, PPP4R3A, PPP4R3B, PPP5C, PPP6C, PPP6R1, PPP6R2, PPP6R3, PPRC1, PPT1, PPTC7, PPWD1, PQBP1, PRADC1, PRAF2, PRAME, PRC1, PRCC, PRCP,
PRDM1, PRDM10, PRDM10-DT, PRDM15, PRDM16, PRDM2, PRDM4, PRDM5, PRDM8, PRDX1, PRDX2, PRDX3, PRDX4, PRDX5, PRDX6, PREB, PRECSIT, PRELID1, PRELID2, PRELID3A, PRELID3B, PREP, PREPL, PREX1, PRH1-PRR4,
PRICKLE1, PRICKLE3, PRICKLE4, PRIM1, PRIM2, PRIMPOL, PRKAA1, PRKAA2, PRKAB1, PRKAB2, PRKACA, PRKACB, PRKAG1, PRKAG2, PRKAR1A, PRKAR1B, PRKAR2A, PRKCA, PRKCD, PRKCE, PRKCG, PRKCI, PRKCSH, PRKCZ, PRKD1,
PRKD2, PRKDC, PRKN, PRKRA, PRKRIP1, PRMT1, PRMT2, PRMT2IP, PRMT3, PRMT5, PRMT6, PRMT7, PRMT9, PRNP, PROCA1, PRORP, PRORSD1P, PROSER1, PROSER3, PRP4K, PRPF18, PRPF19, PRPF3, PRPF31, PRPF38A,
PRPF38B, PRPF39, PRPF4, PRPF40A, PRPF40B, PRPF6, PRPF8, PRPS1, PRPSAP1, PRPSAP2, PRR11, PRR12, PRR13, PRR14, PRR14L, PRR19, PRR34, PRR7, PRRC1, PRRC2C, PRRG2, PRRT2, PRRX2, PRSS23, PRSS27,
PRTG, PRUNE1, PRXL2A, PRXL2B, PRXL2C, PSAP, PSAT1, PSCA, PSD, PSD3, PSEN1, PSEN2, PSENEN, PSIP1, PSKH1, PSMA1, PSMA2, PSMA3, PSMA3-AS1, PSMA4, PSMA5, PSMA6, PSMA7, PSMB1, PSMB10,
PSMB2, PSMB3, PSMB4, PSMB7, PSMB8, PSMC1, PSMC2, PSMC3, PSMC3IP, PSMC4, PSMC5, PSMC6, PSMD1, PSMD10, PSMD11, PSMD12, PSMD13, PSMD14, PSMD2, PSMD3, PSMD4, PSMD5, PSMD6, PSMD7, PSMD8,
PSMD9, PSME1, PSME2, PSME3, PSME3IP1, PSME4, PSMG1, PSMG2, PSMG3, PSMG4, PSPC1, PSPH, PSRC1, PSTK, PTAR1, PTBP1, PTBP2, PTBP3, PTCD1, PTCD2, PTCD3, PTCH2, PTDSS1, PTDSS2, PTEN,
PTER, PTGER1, PTGER4, PTGES2, PTGES3, PTGR1, PTGR2, PTGR3, PTHLH, PTK2, PTK2B, PTK6, PTK7, PTMA, PTMS, PTOV1, PTP4A1, PTP4A2, PTPA, PTPDC1, PTPMT1, PTPN1, PTPN11, PTPN12, PTPN13,
PTPN14, PTPN18, PTPN2, PTPN21, PTPN23, PTPN3, PTPN4, PTPN6, PTPN9, PTPRCAP, PTPRH, PTPRJ, PTPRK, PTPRN2, PTRH1, PTRH2, PTRHD1, PTS, PTTG1, PTTG1IP, PUF60, PUM1, PUM3, PURA, PURB,
PUS1, PUS10, PUS7, PUSL1, PVR, PVT1, PWP1, PWP2, PWWP2A, PWWP2B, PXDC1, PXK, PXMP2, PXMP4, PXN, PXT1, PXYLP1, PYCARD, PYCR1, PYCR2, PYCR3, PYGB, PYGL, PYGM, PYGO2,
PYM1, PYROXD1, PYROXD2, QARS, QDPR, QKI, QNG1, QPCTL, QRICH1, QRSL1, QSER1, QSOX1, QSOX2, QTGAL, QTMAN, QTRT1, QTRT2, R3HCC1L, R3HDM1, R3HDM4, RAB10, RAB11A, RAB11B, RAB11FIP2, RAB11FIP3,
RAB11FIP5, RAB12, RAB14, RAB18, RAB1A, RAB1B, RAB20, RAB21, RAB22A, RAB23, RAB24, RAB26, RAB27A, RAB28, RAB2A, RAB2B, RAB30, RAB31, RAB32, RAB33A, RAB33B, RAB34, RAB35, RAB36, RAB39A,
RAB3C, RAB3D, RAB3GAP1, RAB3GAP2, RAB3IL1, RAB3IP, RAB40B, RAB40C, RAB43, RAB4A, RAB4B, RAB4B-EGLN2, RAB5A, RAB5B, RAB5C, RAB5IF, RAB6A, RAB6B, RAB7A, RAB8A, RAB8B, RABAC1, RABEP1, RABEP2, RABEPK,
RABGAP1, RABGAP1L, RABGEF1, RABGGTA, RABGGTB, RABIF, RABL2A, RABL2B, RABL3, RABL6, RAC1, RAC3, RACGAP1, RACK1, RAD1, RAD17, RAD18, RAD21, RAD21-AS1, RAD21L1, RAD23A, RAD23B, RAD50, RAD51, RAD51AP1,
RAD51B, RAD51D, RAD51L3-RFFL, RAD52, RAD54B, RAD54L, RAD9A, RAD9B, RADX, RAE1, RAET1G, RAET1K, RAF1, RAI1, RALA, RALB, RALBP1, RALGAPA2, RALGAPB, RALGDS, RALGPS1, RALGPS2, RALY, RAMAC, RAN,
RANBP1, RANBP10, RANBP2, RANBP3, RANBP9, RANGAP1, RANGRF, RAP1B, RAP1GDS1, RAP2A, RAP2B, RAP2C, RAPGEF1, RAPGEF3, RAPGEF6, RAPH1, RARS1, RARS2, RASA1, RASA2, RASA3, RASA4CP, RASAL2, RASD1, RASGEF1C,
RASGRP2, RASL11A, RASSF3, RASSF4, RASSF7, RASSF8, RAVER1, RAVER2, RB1, RB1CC1, RBAK, RBAK-RBAKDN, RBBP4, RBBP5, RBBP6, RBBP7, RBBP8, RBBP9, RBCK1, RBFA, RBFOX2, RBIS, RBKS, RBL1, RBL2,
RBM10, RBM12, RBM12B, RBM12B-AS1, RBM14, RBM14-RBM4, RBM15, RBM15B, RBM17, RBM18, RBM19, RBM22, RBM23, RBM24, RBM25, RBM26, RBM26-AS1, RBM27, RBM28, RBM3, RBM33, RBM34, RBM39, RBM4, RBM42,
RBM43, RBM45, RBM48, RBM4B, RBM5, RBM6, RBM7, RBM8A, RBMS1, RBMX, RBMX2, RBMXL1, RBPJ, RBPMS2, RBSN, RBX1, RC3H2, RCAN1, RCAN3, RCAN3AS, RCBTB1, RCBTB2, RCC1, RCC1L, RCC2,
RCCD1, RCE1, RCHY1, RCL1, RCN1, RCN2, RCOR1, RCOR2, RCOR3, RDH10, RDH14, RDX, RECK, RECQL, RECQL4, RECQL5, REEP2, REEP3, REEP4, REEP5, REEP6, REL, RELA, RELB, RELCH,
RELL1, RELL2, RELT, REPIN1, REPS1, RER1, RERE, RESF1, REST, RET, RETREG2, RETREG3, RETSAT, REV1, REV3L, REX1BD, REXO1, REXO2, REXO4, RFC1, RFC2, RFC3, RFC4, RFC5, RFESD,
RFFL, RFK, RFNG, RFT1, RFWD3, RFX1, RFX2, RFX7, RFXANK, RFXAP, RGCC, RGL1, RGL2, RGMB, RGP1, RGS10, RGS11, RGS17, RGS19, RGS5, RGS9BP, RHBDD1, RHBDD2, RHBDD3, RHBDF1,
RHBDF2, RHBDL1, RHCG, RHEB, RHEBL1, RHNO1, RHOA, RHOB, RHOBTB3, RHOC, RHOD, RHOF, RHOG, RHOQ, RHOT1, RHOT2, RHOV, RHPN1, RHPN1-AS1, RHPN2, RIBC1, RIBC2, RIC1, RIC8A, RIC8B,
RICTOR, RIDA, RIF1, RIGI, RIIAD1, RILP, RILPL1, RILPL2, RIMKLA, RIMKLB, RIMOC1, RIMS2, RIN1, RIN3, RING1, RINT1, RIOK1, RIOK2, RIOK3, RIOX1, RIOX2, RIPK2, RIPK4, RIPOR3, RIPPLY2,
RIT1, RITA1, RLF, RLIG1, RLIM, RMC1, RMDN1, RMDN3, RMI1, RMI2, RMND1, RMND5A, RMND5B, RMP64, RMRP, RNASE4, RNASEH1, RNASEH2A, RNASEH2B, RNASEH2C, RNASEK, RNASEK-C17orf49, RNASET2, RND3, RNF10,
RNF103, RNF103-CHMP3, RNF11, RNF111, RNF113A, RNF114, RNF115, RNF121, RNF123, RNF126, RNF13, RNF130, RNF135, RNF138, RNF138P1, RNF139, RNF141, RNF144A, RNF144B, RNF145, RNF146, RNF149, RNF166, RNF167, RNF168,
RNF169, RNF170, RNF180, RNF181, RNF182, RNF185, RNF187, RNF19A, RNF19B, RNF2, RNF207, RNF213, RNF214, RNF215, RNF216, RNF216P1, RNF217-AS1, RNF220, RNF24, RNF25, RNF26, RNF31, RNF32, RNF32-DT, RNF34,
RNF38, RNF4, RNF40, RNF41, RNF44, RNF6, RNF7, RNF8, RNFT1, RNFT2, RNGTT, RNH1, RNMT, RNPC3, RNPEP, RNPEPL1, RNPS1, RNU11, RNU12, RNU4ATAC, RNU6ATAC, RO60, ROCK1, ROCK1P1, ROCK2,
ROGDI, ROM1, ROMO1, ROPN1L, ROR1, ROR2, RP2, RP9, RP9P, RPA1, RPA2, RPAIN, RPAP1, RPAP2, RPAP3, RPF1, RPF2, RPGR, RPGRIP1L, RPIA, RPL10, RPL10A, RPL11, RPL12, RPL13,
RPL13A, RPL13AP5, RPL14, RPL15, RPL17, RPL17-C18orf32, RPL18, RPL18A, RPL19, RPL21, RPL21P28, RPL22, RPL22L1, RPL23, RPL23A, RPL23AP7, RPL24, RPL26, RPL26L1, RPL27, RPL27A, RPL28, RPL29, RPL3, RPL30,
RPL31, RPL34, RPL35, RPL35A, RPL36, RPL36A, RPL36A-HNRNPH2, RPL36AL, RPL37, RPL37A, RPL38, RPL39, RPL39L, RPL4, RPL41, RPL5, RPL6, RPL7, RPL7A, RPL7L1, RPL8, RPL9, RPLP0, RPLP1, RPLP2,
RPN1, RPN2, RPP25, RPP25L, RPP30, RPP38, RPP38-DT, RPP40, RPPH1, RPRD1A, RPRD1B, RPRD2, RPS10, RPS10-NUDT3, RPS11, RPS12, RPS13, RPS14, RPS15, RPS15A, RPS19, RPS19BP1, RPS2, RPS20, RPS21,
RPS23, RPS24, RPS25, RPS26, RPS27, RPS27A, RPS27L, RPS28, RPS29, RPS3, RPS3A, RPS4X, RPS5, RPS6, RPS6KA1, RPS6KA3, RPS6KA4, RPS6KA5, RPS6KB1, RPS6KB2, RPS6KC1, RPS6KL1, RPS7, RPS8, RPS9,
RPSA, RPSA2, RPTOR, RPUSD1, RPUSD2, RPUSD4, RRAGA, RRAGB, RRAGC, RRAGD, RRAS, RRBP1, RREB1, RRM1, RRM2, RRM2B, RRN3, RRN3P3, RRP1, RRP12, RRP15, RRP1B, RRP36, RRP7A, RRP7BP,
RRP8, RRP9, RRS1, RSAD1, RSBN1, RSBN1L, RSF1, RSL1D1, RSL24D1, RSPH1, RSPH3, RSPRY1, RSRC1, RSRC2, RSRP1, RSU1, RTBDN, RTEL1, RTEL1-TNFRSF6B, RTF1, RTF2, RTKN, RTKN2, RTL10, RTL8A,
RTL8B, RTL8C, RTN2, RTN3, RTN4, RTN4IP1, RTTN, RUBCN, RUFY1, RUFY2, RUNDC1, RUNDC3A, RUNDC3B, RUSC1, RUSC1-AS1, RUSC2, RUSF1, RUVBL1, RUVBL2, RWDD1, RWDD2A, RWDD3, RWDD4, RXRA, RXYLT1,
RYK, S100A10, S100A11, S100A13, S100A2, S100A4, S100A6, S100PBP, S1PR3, S1PR5, SAAL1, SAC3D1, SACK1D, SACK1E, SACK1G, SACK1H, SACM1L, SAE1, SAFB, SAFB2, SAMD1, SAMD10, SAMD11, SAMD13, SAMD15,
SAMD4A, SAMD4B, SAMD8, SAMHD1, SAMM50, SAMTOR, SANBR, SAP130, SAP18, SAP30, SAP30BP, SAP30L, SAR1A, SAR1B, SARAF, SARM1, SARNP, SARS1, SARS2, SART1, SART3, SASS6, SAT1, SAT2, SAV1,
SAXO2, SAXO6, SAYSD1, SBDS, SBDSP1, SBF1, SBF2, SBNO2, SC5D, SCAF1, SCAF11, SCAF4, SCAF8, SCAI, SCAMP1, SCAMP2, SCAMP3, SCAMP4, SCAMP5, SCAND1, SCAND2P, SCAP, SCARB1, SCARB2, SCARNA13,
SCARNA16, SCARNA17, SCARNA2, SCCPDH, SCD, SCFD1, SCFD2, SCLT1, SCLY, SCMH1, SCN3B, SCN8A, SCNM1, SCO1, SCO2, SCPEP1, SCRIB, SCRN1, SCRN2, SCRN3, SCRT1, SCRT2, SCYL1, SCYL2, SCYL3,
SDAD1, SDC1, SDC4, SDCBP, SDCCAG8, SDE2, SDF2, SDF2L1, SDF4, SDHA, SDHAF1, SDHAF2, SDHAF3, SDHAF4, SDHAP1, SDHAP3, SDHB, SDHC, SDHD, SDK1, SEC11A, SEC11C, SEC13, SEC14L1, SEC14L2,
SEC14L5, SEC16A, SEC22A, SEC22B, SEC22C, SEC23A, SEC23B, SEC23IP, SEC24A, SEC24B, SEC24B-AS1, SEC24C, SEC24D, SEC31A, SEC61A1, SEC61A2, SEC61B, SEC61G, SEC62, SEC63, SECISBP2, SECISBP2L, SEH1L, SEL1L, SELENOF,
SELENOH, SELENOI, SELENOK, SELENOO, SELENOS, SELENOT, SELENOV, SELENOW, SEM1, SEMA3C, SEMA3F, SEMA4B, SEMA4C, SEMA6C, SEMA7A, SENP1, SENP2, SENP3, SENP3-EIF4A1, SENP5, SENP6, SENP7, SEPHS1, SEPHS2, SEPSECS,
SEPT5-GP1BB, SEPTIN10, SEPTIN11, SEPTIN2, SEPTIN5, SEPTIN6, SEPTIN7, SEPTIN7P2, SEPTIN8, SEPTIN9, SERAC1, SERBP1, SERF2, SERF2-C15ORF63, SERGEF, SERINC1, SERINC3, SERINC4, SERINC5, SERP1, SERPINB1, SERPINB6, SERPINB9, SERPINE1, SERPINI1,
SERTAD1, SERTAD2, SERTAD3, SESN1, SESN2, SESN3, SESTD1, SETD1A, SETD1B, SETD2, SETD3, SETD4, SETD5, SETD6, SETD7, SETD9, SETDB1, SETDB2, SETX, SEZ6, SEZ6L2, SF1, SF3A1, SF3A2, SF3A3,
SF3B1, SF3B2, SF3B4, SF3B5, SF3B6, SFI1, SFMBT1, SFN, SFPQ, SFR1, SFSWAP, SFT2D1, SFT2D2, SFT2D3, SFXN1, SFXN2, SFXN3, SFXN4, SFXN5, SGCB, SGF29, SGK3, SGMS1, SGMS2, SGO1,
SGO2, SGPL1, SGPP1, SGSH, SGSM2, SGSM3, SGTA, SGTB, SH2B1, SH2B3, SH2D4A, SH2D5, SH3BGR, SH3BGRL3, SH3BP2, SH3BP4, SH3BP5L, SH3GL1, SH3GLB1, SH3GLB2, SH3KBP1, SH3PXD2A, SH3PXD2B, SH3RF1, SH3RF2,
SH3YL1, SHARPIN, SHB, SHBG, SHC1, SHCBP1, SHF, SHH, SHISA4, SHKBP1, SHLD2, SHMT1, SHMT2, SHOC2, SHOX2, SHPK, SHPRH, SHQ1, SHROOM1, SHTN1, SIAH1, SIAH2, SIDT2, SIGMAR1, SIK1,
SIK2, SIK3, SIKE1, SIL1, SIM2, SIN3A, SIN3B, SINHCAF, SIPA1, SIPA1L3, SIRAL1, SIRAL2, SIRT1, SIRT2, SIRT3, SIRT4, SIRT5, SIRT6, SIRT7, SIVA1, SIX1, SIX4, SIX5, SKA1, SKA2,
SKA3, SKAP2, SKI, SKIC3, SKIC8, SKIDA1, SKIL, SKP1, SKP2, SLAIN2, SLBP, SLC10A3, SLC11A2, SLC12A2, SLC12A4, SLC12A6, SLC12A7, SLC12A8, SLC12A9, SLC15A4, SLC16A1, SLC16A2, SLC16A3, SLC16A5, SLC16A6,
SLC17A5, SLC17A7, SLC19A1, SLC19A2, SLC1A4, SLC1A5, SLC20A1, SLC22A4, SLC22A5, SLC25A1, SLC25A10, SLC25A11, SLC25A12, SLC25A13, SLC25A14, SLC25A15, SLC25A16, SLC25A17, SLC25A19, SLC25A20, SLC25A21, SLC25A22, SLC25A23, SLC25A24, SLC25A25
